# GUCY2C (guanylate cyclase 2C)

Organism: Homo sapiens
Source: KEA3, STRING.bind library
Content: physical partners from STRING

Interacting proteins (83):
A1BG-AS1, ADCY1, ADCY2, ADCY3, ADCY4, ADCY5, ADCY6, ADCY7, ADCY8, ADCY9, AK9, EMD, ENPP1, ENPP3, ENTPD1, ENTPD3, ENTPD8, GUCA2A, GUCA2B, GUCY1A1, GUCY1A2, GUCY1B1, GUCY2D, GUCY2F, HNF4A,
NME1, NME1-NME2, NME2, NME3, NME4, NME6, NME7, NPR1, NPR2, PDE10A, PDE11A, PDE1A, PDE1B, PDE1C, PDE2A, PDE3A, PDE3B, PDE4A, PDE5A, PDE6A, PDE6B, PDE6C, PDE6D, PDE6G, PDE6H,
PDE9A, PKLR, PKM, POLR1A, POLR1B, POLR1C, POLR1D, POLR1E, POLR1F, POLR1H, POLR2A, POLR2B, POLR2C, POLR2D, POLR2E, POLR2F, POLR2G, POLR2H, POLR2I, POLR2J, POLR2J3, POLR2K, POLR2L, POLR3A, POLR3B,
POLR3C, POLR3D, POLR3E, POLR3F, POLR3G, POLR3GL, POLR3H, POLR3K
